encephalopathy due to defective mitochondrial and peroxisomal fission 1
Danio rerio, Alliance of Genome Resources disease annotations

A syndrome that has material basis in heterozygous mutation in the DNM1L gene, and is characterized by delayed psychomotor development and has symptom hypotonia that may lead to death in childhood.

Identifier: DOID:0070347
Synonyms: DNM1L-RELATED MITOCHONDRIAL DISORDERS; EMPF; EMPF1; ENCEPHALOPATHY, LETHAL, DUE TO DEFECTIVE MITOCHONDRIAL PEROXISOMAL FISSION 1; lethal encephalopathy due to defective mitochondrial and peroxisomal fission; lethal encephalopathy due to defective mitochondrial and peroxisomal fission 1
Parent terms: is a syndrome; is a Encephalopathy due to Defective Mitochondrial and Peroxisomal Fission
Evidence codes: IEA electronic annotation

Associated genes (2):
- dnm1l (dynamin 1L): implicated via orthology, IEA based on DNM1 (Sce), DNM1L (Hsa), Drp1 (Dme)
- si:dkey-32e23.4 (si:dkey-32e23.4): implicated via orthology, IEA based on DNM1 (Sce), Drp1 (Dme)
